# MP_ABNORMAL_TESTIS_APOPTOSIS

Organism: Mus musculus
Source: MSigDB 2026.2.Mm, Mammalian Phenotype Ontology

change in the timing or the number of cells in testicular tissue undergoing programmed cell death

Members (24):
- 4930590J08Rik (RIKEN cDNA 4930590J08 gene)
- Cfap61 (cilia and flagella associated protein 61)
- CK137956 (cDNA sequence CK137956)
- Sgms1 (sphingomyelin synthase 1)
- Alk (anaplastic lymphoma kinase)
- Spocd1 (SPOC domain containing 1)
- Ggnbp2 (gametogenetin binding protein 2)
- Galnt3 (polypeptide N-acetylgalactosaminyltransferase 3)
- Knstrn (kinetochore-localized astrin/SPAG5 binding)
- Tsga8 (testis specific gene A8)
- Tulp2 (TUB like protein 2)
- Pik3cb (phosphatidylinositol-4,5-bisphosphate 3-kinase catalytic subunit beta)
- Mast4 (microtubule associated serine/threonine kinase family member 4)
- Rnf138 (ring finger protein 138)
- Zglp1 (zinc finger, GATA-like protein 1)
- Morn2 (MORN repeat containing 2)
- Btbd18 (BTB domain containing 18)
- Cep63 (centrosomal protein 63)
- Rpl39l (ribosomal protein L39-like)
- Baz1a (bromodomain adjacent to zinc finger domain 1A)
- Ide (insulin degrading enzyme)
- Kash5 (KASH domain containing 5)
- Sun1 (Sad1 and UNC84 domain containing 1)
- Mei4 (meiotic double-stranded break formation protein 4)

Exact source: MP:0031353
